S-adenosylmethionine-dependent methyltransferase activity
Dictyostelium discoideum, Gene Ontology annotations

Catalysis of the transfer of a methyl group from S-adenosyl-L-methionine to a substrate.

Identifier: GO:0008757
Synonyms: S-adenosyl methionine-dependent methyltransferase activity; SAM-dependent methyltransferase activity
Parent terms: is a methyltransferase activity
Child terms with annotated genes: phosphatidyl-N-methylethanolamine N-methyltransferase activity (2); sterol 24-C-methyltransferase activity (2); DNA (cytosine-5-)-methyltransferase activity (1); diphthine synthase activity (1); phosphatidylethanolamine N-methyltransferase activity (3); protein C-terminal S-isoprenylcysteine carboxyl O-methyltransferase activity (2); protein-L-isoaspartate (D-aspartate) O-methyltransferase activity (1); mRNA methyltransferase activity (3); rRNA methyltransferase activity (22); polyprenyldihydroxybenzoate methyltransferase activity (1); arginine N-methyltransferase activity (6); lysine N-methyltransferase activity (38); tRNA (guanine) methyltransferase activity (11); tRNA (adenine) methyltransferase activity (4); tRNA (cytidine) methyltransferase activity (4); protein-L-histidine N-tele-methyltransferase activity (2); protein C-terminal leucine carboxyl O-methyltransferase activity (1); carnosine N-methyltransferase activity (2); protein-glutamine N-methyltransferase activity (4); caffeoyl-CoA O-methyltransferase activity (3); 3-demethylubiquinol 3-O-methyltransferase activity (1); RNA cap trimethylguanosine synthase activity (1); N-terminal protein N-methyltransferase activity (1); 3,5-dichloro-THPH methyl transferase activity (6); protein-L-histidine N-pros-methyltransferase activity (1); 3-demethylubiquinone 3-O-methyltransferase activity (1); diphthine methyl ester synthase activity (1)
Aspect: molecular function
Evidence codes: IBA biological aspect of ancestor; IDA direct assay; IEA electronic annotation

Genes annotated directly (3):
- DDB_G0282239 (N2227-like domain-containing protein): enables, IEA; IBA
- DDB_G0289321 (hypothetical protein): enables, IEA; IBA
- dmtA (O-methyltransferase family 2 protein): enables, IDA PMID:11163223; IBA

Genes annotated directly: enables, IEA (22):
- cnrI (SET domain-containing protein)
- DDB_G0267734 (hypothetical protein)
- DDB_G0268336 (hypothetical protein)
- DDB_G0268948 (hypothetical protein)
- DDB_G0269722 (hypothetical protein)
- DDB_G0275041 (hypothetical protein)
- DDB_G0275359 (hypothetical protein)
- DDB_G0282393 (hypothetical protein)
- DDB_G0283975 (hypothetical protein)
- DDB_G0288011 (methyltransferase type 11 domain-containing protein)
- DDB_G0289999 (hypothetical protein)
- DDB_G0290001 (hypothetical protein)
- DDB_G0291410 (hypothetical protein)
- DDB_G0291426 (hypothetical protein)
- DDB_G0291654 (hypothetical protein)
- DDB_G0292448 (hypothetical protein)
- fsjA (rRNA -methyltransferase)
- nol1 (NOL1/NOP2/Sun family protein)
- omt3 (methyltransferase type 12 domain-containing protein)
- pemtA (phosphatidylethanolamine N-methyltransferase)
- pemtB (phosphatidylethanolamine N-methyltransferase)
- smt1 (hypothetical protein)

Genes annotated directly: enables, IBA (14):
- DDB_G0291580 (hypothetical protein)
- DDB_G0291616 (hypothetical protein)
- DDB_G0292048 (hypothetical protein)
- DDB_G0293440 (hypothetical protein)
- omt1 (O-methyltransferase family 3 protein)
- omt10 (O-methyltransferase family 2 protein)
- omt11 (O-methyltransferase family 2 protein)
- omt12 (O-methyltransferase family 2 protein)
- omt2 (O-methyltransferase family 2 protein)
- omt4 (O-methyltransferase family 2 protein)
- omt5 (O-methyltransferase family 3 protein)
- omt6 (O-methyltransferase family 3 protein)
- omt7 (O-methyltransferase family 2 protein)
- omt9 (O-methyltransferase family 2 protein)

Further genes annotated to more specific terms (92):
bopA, coq3, DDB_G0267502, DDB_G0267872, DDB_G0268132, DDB_G0268252, DDB_G0268280, DDB_G0268386, DDB_G0268558, DDB_G0268718, DDB_G0269658, DDB_G0269676, DDB_G0269826, DDB_G0270580, DDB_G0271754, DDB_G0272678, DDB_G0272708, DDB_G0273027, DDB_G0273253, DDB_G0273393, DDB_G0273417, DDB_G0273547, DDB_G0273589, DDB_G0273591, DDB_G0274073,
DDB_G0275203, DDB_G0275621, DDB_G0275919, DDB_G0276237, DDB_G0277331, DDB_G0277479, DDB_G0278427, DDB_G0278479, DDB_G0278505, DDB_G0278747, DDB_G0278829, DDB_G0279347, DDB_G0279755, DDB_G0280123, DDB_G0280421, DDB_G0281259, DDB_G0281543, DDB_G0282549, DDB_G0283443, DDB_G0283949, DDB_G0284343, DDB_G0284575, DDB_G0285499, DDB_G0285577, DDB_G0286199,
DDB_G0287857, DDB_G0288227, DDB_G0288271, DDB_G0288495, DDB_G0288547, DDB_G0288673, DDB_G0289303, DDB_G0290183, DDB_G0290553, DDB_G0291740, DDB_G0292140, DDB_G0292454, DDB_G0292960, DDB_G0293042, DDB_G0293118, DDB_G0293294, DDB_G0293380, DDB_G0293682, DDB_G0294595, DDB_G0294629, DDB_G0295715, DG2033, dimt1l, dnmA, dotA,
dph5, emg1, fbl, fsjB, fsjC, icmA-1, icmA-2, mettl1, midA, pcmA, prmt1, prmt2, prmt5, set1, trmt11, trmt5, trmt61
